Rana luteiventris: curated Gene Ontology annotations
Source: UniProt-GOA
Evidence codes: EXP inferred from experiment

extracellular region (cellular component, GO:0005576)
- P82827 (Esculentin-2L): located in, EXP PMID:10651828
